Organism: Mus musculus
Source: Gene Ontology annotations
Aspect: molecular function
Evidence codes: IBA biological aspect of ancestor; IDA direct assay; IEA electronic annotation; IPI physical interaction; ISO sequence orthology; ISS sequence or structural similarity

Genes annotated directly (19):
- Api5 (apoptosis inhibitor 5): enables, ISS; IEA; ISO
- Cep57 (centrosomal protein 57): enables, IEA; ISO; ISS PMID:12717444
- Cxcl13 (C-X-C motif chemokine ligand 13): enables, ISS; ISO
- Fgfbp1: enables, IPI with Fgf10 (has input Fgf10) PMID:15806171; IPI with Fgf7 (has input Fgf7) PMID:15806171; IPI with Fgf22 (has input Fgf22) PMID:15806171; IPI with Fgf2 PMID:20851768
- Fgfbp3: enables, IPI with Fgf2 PMID:20851768; ISO
- Fgfr1: enables, IPI with Fgf23 PMID:17086194; IDA PMID:2161540; ISS; IBA; 1 more
- Fgfr2: enables, IDA PMID:9435295; ISO; IBA; IEA
- Fgfr3: enables, ISO; ISS; IBA
- Fgfr4: enables, ISS; IBA; ISO
- Fgfrl1: enables, IPI with Fgf2 (has input Fgf2) PMID:11418238; IPI with Fgf2 (has input Fgf2) PMID:12813049; IBA
- Fibp: enables, ISO; IBA
- Glg1 (golgi apparatus protein 1): enables, IBA; ISO
- Gpc1 (glypican 1): enables, IDA PMID:20100867; IBA
- Hspa9 (heat shock protein family A (Hsp70) member 9): enables, ISO; IEA
- Itgav (integrin alpha V): contributes to, IEA; ISO
- Itgb3 (integrin beta 3): contributes to, IEA; ISO
- Kl (klotho): enables, IPI with Fgf23 PMID:17086194; IBA; IEA; ISO
- Klb (klotho beta): enables, IEA; ISO
- Scn5a (sodium channel, voltage-gated, type V, alpha): enables, ISO; IEA

Genes annotated directly: enables, ISO (8):
- Ptprz1 (protein tyrosine phosphatase receptor type Z, polypeptide 1)
- Rps19 (ribosomal protein S19)
- Rps2 (ribosomal protein S2)
- S100a13 (S100 calcium binding protein A13)
- Scn11a (sodium channel, voltage-gated, type XI, alpha)
- Smn1 (survival motor neuron 1)
- Tgfbr3
- Thbs1 (thrombospondin 1)

GO term: fibroblast growth factor binding
Binding to a fibroblast growth factor.
Identifier: GO:0017134
Synonyms: FGF binding
Parent terms: is a growth factor binding
